# oxalate transmembrane transporter activity

Organism: Mus musculus
Source: Gene Ontology annotations
Aspect: molecular function
Evidence codes: IBA biological aspect of ancestor; IDA direct assay; IEA electronic annotation; IMP mutant phenotype; ISO sequence orthology

Enables the transfer of oxalate from one side of a membrane to the other. Oxalate, or ethanedioic acid, occurs in many plants and is highly toxic to animals.

Genes annotated directly (5):
- Slc26a1 (solute carrier family 26 (sulfate transporter), member 1): enables, IDA PMID:12217875; IDA PMID:12590734; IBA
- Slc26a2 (solute carrier family 26 (sulfate transporter), member 2): enables, IBA; IEA; ISO
- Slc26a6 (solute carrier family 26, member 6): enables, IMP PMID:16141316; IMP PMID:22021714; IDA PMID:12217875; IBA; 1 more
- Slc26a7 (solute carrier family 26, member 7): enables, IBA; IEA; ISO
- Slc26a8 (solute carrier family 26, member 8): enables, IBA; IEA; ISO

Genes annotated directly: enables, IBA (5):
Slc26a4, Slc26a9, Slc26a10, Slc26a5, Slc26a3

Identifier: GO:0019531
Synonyms: oxalic acid transporter activity
Parent terms: is a dicarboxylic acid transmembrane transporter activity
